Compound: ECADOTRIL
Species: Homo sapiens
Database: Probes & Drugs

Targets (5):
- CYP1A2 (cytochrome P450 family 1 subfamily A member 2): biochemical pActivity 5.6
- CYP3A4 (cytochrome P450 family 3 subfamily A member 4): biochemical pActivity 5.1
- CYP2C19 (cytochrome P450 family 2 subfamily C member 19): biochemical pActivity 6.9
- CYP2D6 (cytochrome P450 family 2 subfamily D member 6 (gene/pseudogene)): biochemical pActivity 6.5
- CYP2C9 (cytochrome P450 family 2 subfamily C member 9): biochemical pActivity 5.4
